Organism: Mus musculus
Source: miEAA, miRWalk GO mature

microRNAs (27):
mmu-miR-124-3p mmu-miR-375-3p mmu-miR-136-5p mmu-miR-362-5p mmu-miR-195a-5p mmu-miR-709 mmu-miR-541-5p mmu-miR-34a-5p mmu-let-7b-5p mmu-miR-181a-5p mmu-miR-324-3p mmu-miR-223-3p mmu-miR-7b-5p mmu-miR-425-5p mmu-miR-26a-5p mmu-miR-17-5p mmu-miR-297a-5p mmu-miR-9-5p mmu-miR-15a-5p mmu-miR-301b-3p mmu-miR-24-3p mmu-miR-199a-5p mmu-miR-449a-5p mmu-miR-190a-5p mmu-miR-30e-5p
mmu-miR-26b-5p mmu-miR-93-5p

microRNA set: GO0042393 histone binding
